# ZNF256 (zinc finger protein 256)

Organism: Homo sapiens
Source: ChEA3 tissue library, circulatory
Content: genes co-expressed with the factor in samples of this tissue

Co-expressed genes (300):
DDX27, ZNF473, UBE2FP1, COPS3, CAPSL, ENO1, USP43, RBM11, ADGRB1, TP73, ALKBH2, MANEAL, SEPTIN14P12, IL22RA1, FBXL16, PAX2, TERT, UGT2B7, DFFBP1, TTC23L, LARGE2, HSD17B10, NMU, LRRN4, NEUROG2,
UCN2, ZIC2, LSR, NOC2L, CATSPERQ, GNL2, NBEAP3, RP1-228P16.1, PHF21B, SYNGR3, BRSK2, S100A6, ARHGEF16, AP1M2, MNX1, FBXO4, PDZD4, NSUN5, RRP9, CLPTM1L, MT1JP, TIGD3, ENTR1, OTX1, CSPG5,
HENMT1, ZBED10P, CCNO, DDX19B, AATF, HESX1, RIPK4, S100A2, ZBED2, GSS, DMKN, FAM241B, BEGAIN, NSUN2, C18ORF21, KIAA0319, MAD2L2, SYT8, CYP4F29P, C1QL4, DLX1, FBXO2, LHX1, NOTUM, MCIDAS,
LRTM2, GRIN2C, B4GALNT1, RASGEF1C, CA10, RHEBL1, NELFCD, CLDN9, RP1-34B20.4, CYC1, GPRC5D, HUS1B, RARRES2P6, RRP1, GALR2, DKC1, ZNF593, CTD-2331H12.5, TINAG, PRSS22, RIMS3, ASPNAT, PDZK1IP1, CTNNBL1, RP4-800M22.1,
NETO1, IRX5, SLC26A10P, KRT32, C1QL1, RP11-501C14.7, KRT8, TRAIP, CD70, CATSPERZ, MATN4, RAB19, MAPK8IP2, CAMSAP3, RP13-685P2.7, LY6K, KHDC1L, DRC10, KIRREL2, PPIH, FAM209A, GJB3, BRIX1, IDH3B, FBXO41,
KCTD14, ENDOU, GPR156, DBNDD2, CCT5, CHD5, RP11-173M1.5, TUBB8P7, KREMEN2, NMD3P1, AC007325.4, FAHD2B, VSTM1, HOXC13, CLPSL2, TRIM7, CHMP1A, SPMAP2, GPR3, CNTF, GREP1, H2AB3, ACAA2, EIF3M, CYP27B1,
PKP3, NCOR1P1, BRD9, DUSP9, SPINT2, BAIAP2L1, RAP1GAP, TRMT61A, GALNT14, EBNA1BP2, CTAGE4, DNAI1, HMGB2P1, RECQL4, NOP2, SDHB, PIP4K2C, MRGBP, TMEM89, GPRIN1, NOP56, CDC42BPG, FAM81A, ACTR5, NME2,
INSM2, ATAD3B, HMSD, KRT16, RBFA, ACY3, NCAPH2, TRIML1, DLL3, KIF2C, CTD-2124B8.2, PQBP1, MYBL2, NUDT1, ADRM1, CCNE1, GAD1, AKR7A3, DDN, ATAD3A, UQCRH, KARS1, RP11-109N23.6, POLR2C, GJB7,
PAIP1, FAM156B, H2AB2, C22orf42, ZNF602P, KCNK7, NDUFS3, TUBB8B, CTC-459F4.6, PADI1, UTP4, PES1, HDAC3, LA16C-60H5.7, ATG101, ADORA1, CFAP73, SDC4, RP13-726E6.2, RBBP8, BOP1, GPKOW, TMEM52, AHCY, AC016292.3,
LAS1L, KRTAP2-4, ITPKA, FUCA1, LBX1, UBE2S, DHDH, DOK7, EXOC3, KISS1R, SMYD5, PDCD6, PRR5-ARHGAP8, LRGUK, RIPPLY2, E2F1, RPS6KA1, GRB7, DCAF4, CDRT15P10, RBAK-RBAKDN, IFT52, HOXD11, UQCRC1, IRX2-DT,
SACK1H, CDK5R2, TMEM191B, CFAP144, HES6, TOMM40, ATOH7, ARHGEF5, EIF6, RP11-392E22.9, SPDEF, DKKL1, SACK1B, EEF1D, WWC1, CTAGE8, TARS1, NFS1, ROPN1L, EVPL, KAAG1, ZNF860, IFNLR1, TOP1MT, EIF3I,
AIFM1, CORT, SLCO4A1, CTC-448F2.6, CLDN1, WFDC2, MT1E, DOCK3, SNRPB, CCZ1B, SLC48A1, PKMYT1, KRT18, GNG13, PLP2, RTN4R, ACOT1, MRM3, FAM43B, ZNF622, SFN, GUCA1B, ERI3, C8orf33, TTC9B
